diphthine methylesterase activity
Rattus norvegicus, Gene Ontology annotations

Catalysis of the reaction: diphthine methyl ester + H2O = diphthine + H+ + methanol.

Identifier: GO:0061685
Parent terms: is a carboxylic ester hydrolase activity
Aspect: molecular function
Evidence codes: IEA electronic annotation

Genes annotated directly (1):
- Dph7 (diphthamide biosynthesis 7): enables, IEA
